Kennedy's disease
Homo sapiens, Alliance of Genome Resources disease annotations

A spinal muscular dystrophy that has material basis in an X-linked recessive expansion of CAG triplet repeats (glutamine) in exon 1 of AR gene encoding the androgen receptor.

Identifier: DOID:0060161
Synonyms: KD; Kennedy disease; Kennedys disease; Kennedy spinal and bulbar muscular atrophy; Kennedy Syndrome; SBMA
Parent terms: is a X-linked recessive disease; is a spinal muscular atrophy; is a Nervous System Heredodegenerative Disorders
Evidence codes: IAGP association of genotype and phenotype; IEA electronic annotation; IEP expression pattern; IMP mutant phenotype

Associated genes (3):
- PSMB1 (proteasome 20S subunit beta 1): implicated via orthology, IEA based on Prosβ6 (Dme)
- GDNF (glial cell derived neurotrophic factor): marker, IEP PMID:10447463
- AR (androgen receptor): implicated, IAGP PMID:2062380; IMP PMID:26942099; IAGP PMID:8469342; 1 more | implicated via orthology, IEA based on Ar (Rno)
